LINC00408
Homo sapiens, Enrichr library lncHUB lncRNA Co-Expression

Set type: genes whose expression correlates most with the named gene across public RNA-seq samples
Resource: https://amp.pharm.mssm.edu/lnchub/

Genes (100):
ACHE, ADAMTS20, ADCYAP1, ANKRD34C, APP, ARK2C, B4GAT1, BARHL1, BRD1, C1QTNF9, C22orf31, CCDC144NL, CCDC3, CDK20, CHRFAM7A, CHRNA7, COL18A1, CRH, CRIPTO, CST3, DBX1, DEFB113, DEFB114, DIPK2A, DISP2,
EBF3, ELOA2, FBN3, FOXB2, FOXC1, FOXN1, GAS6, GHRHR, GP1BB, GPC4, GPR83, GREP1, H2BW2, HCRTR1, HOXA2, IZUMO1R, JAG2, KREMEN2, LHX5, LINC02203, LTB4R, LTB4R2, LTBP3, MAGEB10, MAGEB18,
MEIG1, MS4A13, NAP1L5, NKX2-4, NPFF, NTF4, OR1G1, OR4N4, OTOP1, PAX1, PAX9, PDZD8, PHEX, PLTP, PRSS16, PRSS58, RAMP1, RBBP8NL, RBM46, RHBDD2, ROR2, SCG2, SCG5, SCN4B, SCPEP1,
SEMA3F, SH3RF3, SIX1, SIX6, SLC18A2, STAT4, STOX1, STPG2, SYCE1, SYSRN, TAC1, TBX1, TCF24, TEX13A, TFDP3, TGM2, TIAM2, TMEM130, TMEM237, TUSC3, VGF, VWCE, WNT6, ZNF606, ZSCAN4
